Organism: Homo sapiens
Source: Harmonizome dataset GO Biological Process Annotations 2015
Set type: biological process

Genes (618):
A2M, ABR, ACE2, ACOD1, ACP5, ADA, ADAM10, ADAM17, ADAM8, ADAMTS12, ADAMTS18, ADCYAP1, ADGRA2, ADIPOQ, ADORA1, ADORA2B, ADORA3, AGER, AGT, AGTR1, AHSG, AIF1, AIM2, ALOX12, AMBRA1,
ANGPT2, ANKRD17, ANKRD42, ANO6, ANXA2, AP1B1, AP1G1, AP1M1, AP1M2, AP1S1, AP1S2, AP1S3, AP2A1, AP2A2, AP2B1, AP2M1, AP2S1, APCS, APOA1, APOBEC3F, APOBEC3G, APOD, APOE, APOH, ARF1,
ARTN, ASH1L, ASIC2, ATG7, ATP6V1H, AZU1, B2M, BBS2, BBS4, BCL6, BCR, BECN1, BIRC2, BIRC3, BMPR2, BRD4, C1QBP, C1QTNF1, C1QTNF12, C1QTNF3, C2, C3, C3AR1, C4BPA, C4BPB,
C5, C5AR2, C6, C7, C8A, C8B, C8G, C9, CACTIN, CALCA, CALCRL, CALR, CAMK1D, CAPN3, CARTPT, CASK, CASP1, CASP12, CASP4, CASP5, CAV1, CCK, CCL19, CCL2, CCL21,
CCL24, CCL3, CCL5, CCL7, CCR1, CCR2, CCR4, CCR7, CD109, CD180, CD247, CD276, CD28, CD34, CD36, CD37, CD4, CD46, CD47, CD55, CD59, CD74, CD8B, CDH13, CFB,
CFH, CFI, CFP, CGAS, CHID1, CHMP4A, CHMP4B, CLEC4M, CLN3, CLOCK, CMA1, CMKLR1, CNGA1, CNGB1, CNR1, CNR2, CPB2, CR1, CREB3, CREB3L3, CTNNA2, CTSS, CX3CL1, CXCL1, CXCL10,
CXCL11, CXCL12, CXCL13, CXCL2, CXCL3, CXCL5, CXCL6, CXCL8, CXCL9, CXCR2, CXCR4, CYP27B1, CYP4F12, CYP4F2, DDX60, DEFB114, DHX58, DMTN, DOCK2, DRD1, DRD2, DRD3, DSCAM, DUOXA1, DUOXA2,
DUSP10, DVL1, EDN1, EDN2, EDN3, EDNRA, EDNRB, EFNB2, EGFR, EIF2AK2, ELANE, ELAPOR1, ELMO1, ELMOD2, ENPP4, EPHA4, ERN1, F11, F12, F2, F2R, F2RL1, F3, F7, FABP4,
FABP7, FCER1A, FCER1G, FEM1A, FFAR2, FFAR3, FFAR4, FGF1, FGF10, FGF16, FGF18, FGF2, FGF4, FKBP1B, FNTA, FOXA2, FOXF1, FOXP1, FOXP3, FYN, GAS6, GATA3, GBA1, GGT1, GHRL,
GHSR, GJA1, GJD4, GNAT1, GNB1, GNB5, GNGT1, GP1BA, GP5, GPER1, GPRC5B, GPX1, GPX2, GPX4, GREM1, GRID2, GRIN1, GRIN3A, GRK1, GSTP1, GUCA1A, GUCA1B, GUCA1C, GUCY2D, GUCY2F,
HCK, HERC5, HMGCR, HOPX, HPSE, HRG, HSPB1, HTRA1, HYAL2, IDO1, IER3, IFIT1, IFNLR1, IFT20, IFT54, IFT88, IL10, IL12B, IL12RB1, IL15, IL16, IL17A, IL17B, IL17C, IL17F,
IL17RA, IL17RC, IL18, IL1B, IL1R1, IL2, IL20, IL20RB, IL21, IL22RA2, IL23A, IL23R, IL27, IL2RA, IL33, IL33R, IL36R, IL4, IL6, IL6R, IL6ST, INS, IRF3, ISL1, ITCH,
ITGA2, JAK2, JAM3, KANK2, KDR, KLF4, KLK8, KLKB1, KNG1, KRT1, LARP1, LBH, LBP, LCK, LEP, LILRB1, LPAR1, LTA, LTF, LY86, LY96, LYN, LZTS1, MAPK13, MAPK14,
MAPK7, MAS1, MAVS, MED1, MEFV, MEGF8, MET, METAP1, METAP2, METRNL, MGLL, MICB, MIF, MKKS, MMP26, MMP28, MPP1, MT3, MTA1, MTOR, MTUS1, MUL1, MVK, MYD88, MYOD1,
NCKAP1L, NDEL1, NDFIP1, NENF, NFE2L2, NFKB1, NFKBIL1, NLRP1, NLRP12, NLRP3, NLRP6, NLRX1, NMT1, NMT2, NOD2, NOS3, NOTCH1, NPC1, NPFF, NPY, NPY5R, NR1D2, NR1H3, NRBP2, NRP1,
NRXN1, NT5E, NTF3, NTRK3, OMG, OPRM1, OSM, OSMR, OTULIN, PACS1, PADI2, PAFAH1B2, PAK2, PARK7, PBK, PCBP2, PDE2A, PDE6A, PDE6B, PDE6G, PDGFA, PDGFB, PDGFRA, PDGFRB, PDPN,
PER1, PF4, PF4V1, PGLYRP1, PGLYRP2, PIK3AP1, PIK3CG, PINK1, PLA2G2A, PLA2G7, PLAT, PLAU, PLAUR, PLEK, PLG, PLXNA3, PLXNA4, PM20D1, PPARA, PPARD, PPARG, PPBP, PPEF1, PPM1B, PPM1F,
PPP2R3C, PRDM1, PRKAA2, PRKCA, PRKCD, PRKCG, PRKCQ, PRKD1, PRKD2, PRKG1, PROC, PROS1, PSMA6, PSMB4, PTEN, PTGER3, PTGER4, PTGIS, PTGS2, PTK2B, PTPN2, PTPRJ, PTPRO, PYCARD, QSOX1,
RAB12, RAB1B, RAB33A, RAB33B, RAB7A, RABGEF1, RAC1, RAC2, RALB, RARRES2, RCVRN, RELA, RGS9, RGS9BP, RHBDD3, RHO, RIGI, RNF216, RNF5, ROBO1, ROBO2, RORA, RPS19, S100A12, S100A14,
S100A7, S100A8, S100A9, S1PR1, SAA1, SAG, SASH1, SBNO2, SCARA5, SCARF1, SCFD1, SCG2, SCGB1A1, SCOC, SELE, SELENOS, SELP, SEMA3A, SEMA3F, SEMA5A, SEMA7A, SERPINB2, SERPINC1, SERPINE1, SERPINE2,
SERPINF1, SERPINF2, SERPING1, SETD6, SHARPIN, SHPK, SIGIRR, SIN3A, SIRT1, SIRT2, SLC6A3, SLC7A2, SLIT1, SLIT2, SMAD3, SMURF1, SNAI2, SNW1, SNX4, SNX6, SOCS3, SOX15, SPP1, SPX, SQSTM1,
STAB2, STAT5A, STAT5B, STING1, STK24, STK39, STX2, STX3, STX4, STXBP5, SUPT5H, SUSD4, SYK, TAC1, TARBP2, TBC1D14, TBC1D23, TC2N, TEC, TEK, TENT5A, TFF2, TGFB1, TGFBR2, TGM2,
THBD, THBS1, THBS4, TIGAR, TIPE2, TIRAP, TLR10, TLR2, TLR3, TLR4, TLR7, TLR9, TMEM102, TMPRSS6, TNF, TNFAIP3, TNFAIP6, TNFRSF11A, TNFRSF1A, TNFRSF1B, TNFSF11, TNFSF14, TNFSF4, TNIP1, TNR,
TP53, TRAF3, TRAF3IP2, TRAF6, TRIB1, TRIM13, TRIM15, TRIM24, TRIM38, TRIM5, TSPAN32, TSPAN6, TSPAN8, TUT4, TYRO3, UACA, UBASH3B, UCN, ULK1, USF1, USP14, USP17L2, VAMP2, VAMP3, VAMP7,
VAMP8, VAV2, VEGFA, VEGFC, VEGFD, VTN, WAC, WDFY3, WNT3, WNT3A, WNT4, WNT5A, XCL1, XIAP, ZFP36, ZNF580, ZP3, ZYX

Gene list: regulation of response to external stimulus
Any process that modulates the frequency, rate or extent of a response to an external stimulus. (Gene Ontology, GO_0032101)
Link: http://amigo.geneontology.org/amigo/term/GO:0032101
